RNA processing
Bos taurus, Gene Ontology annotations

Any process involved in the conversion of one or more primary RNA transcripts into one or more mature RNA molecules.

Identifier: GO:0006396
Parent terms: is a primary metabolic process; part of gene expression; part of RNA biosynthetic process
Child terms with annotated genes: tRNA-type intron splice site recognition and cleavage (2); mitochondrial RNA processing (22); RNA 5'-end processing (27); rRNA processing (176); mRNA processing (305); tRNA processing (118); RNA splicing (250); snRNA processing (28); RNA 3'-end processing (75); sno(s)RNA processing (7); regulatory ncRNA processing (43); glycoRNA biosynthetic process (1); lncRNA processing (1)
Aspect: biological process
Further genes annotated only to more specific terms: 608
Evidence codes: IBA biological aspect of ancestor; IEA electronic annotation; ISS sequence or structural similarity

Genes annotated directly (3):
- ADARB2 (adenosine deaminase RNA specific B2 (inactive)): involved in, IEA; IBA
- ADAR (adenosine deaminase RNA specific): involved in, IEA; IBA
- RMP24 (ribonuclease MRP subunit p24): involved in, ISS

Genes annotated directly: involved in, IEA (127):
A0AAA9SK06, A0AAA9TF65, ADAD1, ADAD2, ADARB1, ADAT1, Bos taurus (cattle) ACEA small nucleolar RNA U3 (ENSBTAG00000048477.1), Bos taurus (cattle) ACEA small nucleolar RNA U3 (ENSBTAG00000048860.1), Bos taurus (cattle) ACEA small nucleolar RNA U3 (ENSBTAG00000057669.1, ENSBTAG00000060910.1), Bos taurus (cattle) ACEA small nucleolar RNA U3 (ENSBTAG00000061660.1), Bos taurus (cattle) ACEA small nucleolar RNA U3 (ENSBTAG00000062591.1), Bos taurus (cattle) ACEA small nucleolar RNA U3 (ENSBTAG00000065149.1), Bos taurus (cattle) ACEA small nucleolar RNA U3 (ENSBTAG00000066032.1), Bos taurus (cattle) Small nucleolar RNA U3 (ENSBTAG00000053017.1), CHERP, CLP1, CPSF3, CRNKL1, CSTF3, DDX54, DICER1, DIS3, DIS3L, DKC1, DROSHA,
ELAVL4, EXOSC1, EXOSC10, EXOSC2, EXOSC3, EXOSC4, EXOSC8, EXOSC9, FASTKD2, LARP7, LOC112441681, LOC112442841, LOC112442863, LOC112442864, LOC112442865, LOC112442867, LOC112442868, LOC112442869, LOC112442870, LOC112443048, LOC112443257, LOC112443347, LOC112443683, LOC112444679, LOC112445280,
LOC112445282, LOC112446511, LOC112446512, LOC112446513, LOC112446514, LOC112446881, LOC112447200, LOC112447201, LOC112447619, LOC112447644, LOC112448633, LOC112448634, LOC112448635, LOC112448927, LOC112448948, LOC112448949, LOC112449396, LOC112449634, LOC132345852, LSM4, MEG8, MIR1248-1, MIR1248-2, MIR1434, MIR1839,
MIR2404-1, MIR2404-2, MIR2424, MIR2463, MIR6516, MIR664B, MIR677, MRM1, MRM3, MRPL44, NOL9, NOP2, NRDE2, NSUN3, NSUN4, PDCD11, PNPT1, POP4, POP7, PRPF39, PRPF6, RBM8A, RCL1, RMP64, RNGTT,
RPP21, RTCA, RTCB, SART3, SF3A1, SFSWAP, SNHG4, SNORD19, SNRPD1, SNRPD3, SRSF3, SSB, SUGP1, SUGP2, TARBP1, TRMT2A, TRMT61A, TRNT1, TRUB1, TRUB2, U2SURP, UTP6, WBP11, XAB2, ZFC3H1,
ZNF830, ZRANB2

Genes annotated directly: involved in, IBA (5):
DNTTIP2 ISG20 ISG20L2 REXO4 ZCCHC8

Complexes and other annotated entities (65):
- lncRNA (ENSBTAG00000048448.1): involved in, IEA
- lncRNA (ENSBTAG00000048659.1): involved in, IEA
- lncRNA (ENSBTAG00000050196.1): involved in, IEA
- lncRNA (ENSBTAG00000050196.2): involved in, IEA
- lncRNA (ENSBTAG00000050891.1): involved in, IEA
- lncRNA (ENSBTAG00000050891.2): involved in, IEA
- lncRNA (ENSBTAG00000051151.1): involved in, IEA
- lncRNA (ENSBTAG00000053399.1): involved in, IEA
- lncRNA (ENSBTAG00000053905.1): involved in, IEA
- lncRNA (ENSBTAG00000054053.1): involved in, IEA
- lncRNA (ENSBTAG00000054948.1): involved in, IEA
- lncRNA (ENSBTAG00000056931.1): involved in, IEA
- lncRNA (ENSBTAG00000058694.1): involved in, IEA
- lncRNA (ENSBTAG00000063579.1): involved in, IEA
- lncRNA (ENSBTAG00000066909.1): involved in, IEA
- lncRNA (ENSBTAG00000067633.1): involved in, IEA
- lncRNA (ENSBTAG00000069049.1): involved in, IEA
- long non-coding RNA NONBTAT001754.2: involved in, IEA
- long non-coding RNA NONBTAT002623.2: involved in, IEA
- long non-coding RNA NONBTAT008018.2: involved in, IEA
- long non-coding RNA NONBTAT008020.2: involved in, IEA
- long non-coding RNA NONBTAT008021.2: involved in, IEA
- long non-coding RNA NONBTAT008024.2: involved in, IEA
- long non-coding RNA NONBTAT008026.2: involved in, IEA
- long non-coding RNA NONBTAT009389.2: involved in, IEA
- long non-coding RNA NONBTAT009671.2: involved in, IEA
- long non-coding RNA NONBTAT009673.2: involved in, IEA
- long non-coding RNA NONBTAT009674.2: involved in, IEA
- long non-coding RNA NONBTAT009675.2: involved in, IEA
- long non-coding RNA NONBTAT009676.2: involved in, IEA
- long non-coding RNA NONBTAT012046.2: involved in, IEA
- long non-coding RNA NONBTAT016121.2: involved in, IEA
- long non-coding RNA NONBTAT016532.2: involved in, IEA
- long non-coding RNA NONBTAT016781.2: involved in, IEA
- long non-coding RNA NONBTAT017306.2: involved in, IEA
- long non-coding RNA NONBTAT017311.2: involved in, IEA
- long non-coding RNA NONBTAT018355.2: involved in, IEA
- long non-coding RNA NONBTAT020051.2: involved in, IEA
- long non-coding RNA NONBTAT020283.2: involved in, IEA
- long non-coding RNA NONBTAT021732.2: involved in, IEA
- long non-coding RNA NONBTAT021790.2: involved in, IEA
- long non-coding RNA NONBTAT023823.2: involved in, IEA
- long non-coding RNA NONBTAT025591.2: involved in, IEA
- long non-coding RNA NONBTAT025595.2: involved in, IEA
- long non-coding RNA NONBTAT025596.2: involved in, IEA
- long non-coding RNA NONBTAT025598.2: involved in, IEA
- long non-coding RNA NONBTAT026512.2: involved in, IEA
- microRNA mir-1940: involved in, IEA
- ncRNA: involved in, IEA
- partial IPW: involved in, IEA
- partial maternally expressed gene 8 transcript variant 5: involved in, IEA
- partial maternally expressed gene 8 transcript variant 6: involved in, IEA
- partial maternally expressed gene 8 transcript variant 8: involved in, IEA
- proline-rich receptor-like protein kinase PERK10 (MEG8): involved in, IEA
- scRNA (ENSBTAG00000048866.1): involved in, IEA
- Small nucleolar RNA SNORA70 (ENSBTAG00000044361.2): involved in, IEA
- Small nucleolar RNA U3: involved in, IEA
- Small nucleolar RNA U3 (ENSBTAG00000055934.1): involved in, IEA
- Small nucleolar RNA Z196/R39/R59 family (ENSBTAG00000049843.1): involved in, IEA
- sno-lncRNA1 transcript variant 1: involved in, IEA
- sno-lncRNA1 transcript variant 2: involved in, IEA
- sno-lncRNA1 transcript variant 3: involved in, IEA
- sno-lncRNA2: involved in, IEA
- snoRNA (ENSBTAG00000053159.1): involved in, IEA
- snoRNA (ENSBTAG00000054730.1): involved in, IEA
